# GANGLION

Organism: Homo sapiens
Source: Enrichr library TISSUES Experimental 2025
Set type: genes or proteins expressed in a tissue or cell type
Resource: https://tissues.jensenlab.org/Search

Genes (1301):
NDUFA12, HLA-DMB, ZFP36, SPOCK1, LGALS3, TEX35, ARVCF, SEPTIN7, PARK7, SLIRP, NISCH, APOD, PCDH8, VDAC3, FABP7, ADGRG1, AGPAT1, CYFIP2, PRDX5, HSPA2, TOMM70, MBOAT7, KLHDC2, MSMO1, KIAA1143,
RAP1GDS1, GABBR2, RCAN2, EPB41L3, NCDN, RNF11, MORF4L2, KIFBP, SERPINE2, TTYH2, EIF1B, RSPH10B, SORL1, POLR2L, PSMB7, WASF3, BNIP3, NDUFB1, ARPC5, CACNG3, TM9SF2, CELF1, ATP5PD, PSMB6, MPC1,
INA, SNX22, CUTA, AARS2, SNCA, PRKACB, SNAP91, TSPAN7, RPS24, KIF1B, EIF4H, ZSCAN18, CAMK2N2, TNPO2, UQCRQ, DVL1, ABAT, TOMM20, SDHAF4, COPRS, ARNT2, SCD, NRCAM, SNX32, COX7A2,
MYT1L, SEC62, ACTR3B, TMA7, COX4I1, CD99, CNDP2, DYNC2I2, CAMK2G, ADGRB2, ETFA, RPS3, DDX39B, DDAH1, DDX55, RHOA, RPS11, KLHL2, ATP5MF, SRP9, H3-3B, GPR37, EEIG1, GYG1, KTN1,
RPL14, SLC6A17, ATP1A2, DCTN6, YARS1, ARF4, CTBP1, UBL5, AMZ2, YWHAB, EIF3H, CDH19, SF1, ARMCX3, VDAC2, TXNL1, OMG, MYCBP2, RFTN2, RPS16, PRKCB, NPTX1, HPCAL1, LGI1, ABCA2,
RPL27, SERINC1, SLF1, RELN, TGOLN2, PHYHIP, GIT1, FDFT1, RPL23, QKI, NPTX2, SPARCL1, PPA1, CTNNA2, TAX1BP1, EIF3F, TSC22D3, MXRA7, MAPK6, YWHAH, H2AZ1, COL1A2, STMN4, EFR3A, MPC2,
RPS29, CAMLG, TIMMDC1, SCG5, OVOL3, AKR1B1, ERBIN, SRSF1, TCEAL2, METTL9, NDUFB11, HADHB, WASF1, CHST2, NAP1L3, RPS28, RPL38, TAF7, S100B, GAP43, LRRC8A, RAD23B, BLCAP, SH2B3, RNASEH2A,
MDH2, DDX17, CHN1, SCAND3, AFTPH, PNPLA6, CLU, DCN, MAPT, WDR45B, ATP6AP1, GLRB, AMN, TUFM, ZNF75A, LUC7L3, NFAM1, NPTXR, MRPL3, ABHD17A, STAU1, RNPS1, CYP4F12, GPRASP1, LRIG1,
TMT1A, RPL35A, ZMYND11, TSPYL4, UQCRFS1, LENG8, SUB1, ATP2A2, RPL36A, PUM1, GDE1, LRP11, PHB2, PIP5K1C, GRAMD2B, USP48, TMEM130, RAP1GAP, TBCA, CALM3, NUDT12, GLUL, EIF4G2, GUCY1B1, FXYD7,
MMD, ATP6V1B2, NNAT, TTYH1, HYOU1, PRKAR1A, DKK3, TMEM176A, COX5B, ARCN1, CREB3L3, PPP2R2C, SHTN1, ERH, ANO3, COX7B, CAPZA2, GABARAPL2, UBE2D3, SERP1, MACF1, ARF3, ARPC3, HDGFL3, GOLT1A,
MMADHC, NDUFB2, VPS52, SYT13, RAB3IL1, CABP1, HIF1A, ATP5F1A, CHGB, NOP53, PEA15, PSMA6, GNB1, LGALS1, SHISA3, PSMD10, SRMS, COPS8, ARL6IP1, PINK1, TIMP3, PRPH2, COCH, PCDH9, ANKRD46,
SEC61B, MYL6, RPL39, ATP6V0C, PNMA8A, DYNC1LI2, UCHL1, YPEL5, PTS, ARPP19, CALB1, FTH1, TCEAL4, LRCH4, ALKBH5, TPT1, AP2M1, LILRA4, RPS26, RPS7, CLSTN1, TPPP, SLC2A3, COX6B1, CHMP5,
CHST1, SFRP4, FAM107A, B2M, IFITM1, SELENOT, DNAJC5, MT3, INPP5F, GNG3, PFKM, DYNC1H1, DNAJA1, RIMS3, SUCLA2, EPB41L5, MPPE1, PLCD1, WDR7, ACTN1, RPL34, GJA1, COXFA4, BIN1, SIRT2,
PSMA4, ZNF91, IARS2, GUK1, FABP5, HIGD1A, HSPB8, NUCKS1, ALDH2, SPTBN1, GTF2I, NPY, DIRAS2, MLF2, CKB, BHLHE41, RPS19, FASN, MAP7D1, PFKP, EML6, ATP5PB, ANXA1, CD81, AGAP3,
EIF1, RPS3A, RAB2A, ARL8B, ERP29, MYL12A, EPHX1, CS, MSANTD3-TMEFF1, DYNLT3, GAS7, ANK2, SDCBP, AK5, SLC25A18, MRTFB, ATP2B1, ATP1A3, CFB, NDEL1, ACTR3, MRPL52, FKBP3, RPL37A, CYP46A1,
SCN1B, ATP5IF1, THOC7, REEP5, LDOC1, TSLIG3A, TTBK1, CSNK2B, CHGA, MYO1D, TIMP1, HINT1, PTDSS1, VIM, NDUFS5, SLC17A7, DDX1, EDF1, UBB, YWHAE, KIF5C, PENK, PRCP, REC114, S100A10,
WIF1, XRCC6, ATP5MJ, CDIPT, ATP5F1D, ADD3, NDUFC2, TIMM8B, CD63, PDCD10, DNAAF3, NDUFA11, ST13, PTGES3, FSCN1, KIAA0232, SYT12, PON2, MEGF9, BTBD3, CCDC85B, SLC6A8, GRM3, AP3S1, SEPTIN2,
HTRA1, FAU, LDHA, MGST1, DCLK1, RRAGA, PPP1R1B, FAM8A1, ACSL3, UQCRB, RTL6, GALNT11, ROMO1, THY1, RAB3GAP1, PTTG1IP, CTNND2, ANKRD20A1, MOAP1, KLF2, SULT4A1, CD74, PGAM4, PCSK1N, RNASE1,
TCEAL7, KARS1, ASS1, NSA2, DGKZ, TAC1, S100A9, HSPA5, ISCU, ABI1, RPLP1, EPM2AIP1, TBC1D9B, RPH3A, FMNL2, ATP1B3, SPATA9, FYCO1, SPTAN1, MOBP, NDUFV1, PAQR6, SYT1, TCEAL5, OPTN,
MTIF3, RBFOX2, FKBP2, ETNPPL, TFRC, ZC3H15, NDUFB4, NELL2, NEDD8, ITFG1, RAN, TMEM47, MAN2A2, PDZD9, RPS13, PEBP1, NDUFA5, ID4, MYO18B, SLC6A1, MAGEH1, SUCLG1, PPP1R16B, RPL19, RPL10A,
CEBPB, CAPNS1, AKAP11, CNBP, FOS, PKIA, EMC7, RHEB, SNAP25, NFKBIA, TMEM254, ATP6V0E2, ASB8, UBA52, FBXO9, LY6H, NOMO1, ABCD3, AARS1, CNDP1, MICU2, CNTNAP1, RGCC, PFN2, NGRN,
JTB, BBS2, CLASP2, SLPI, LZTS3, FUS, APOE, TIMM22, UGP2, RPS8, DBNDD2, ALDH9A1, PDE2A, OTUD6B, TMEM14B, ACTR1B, YWHAQ, DPYSL2, BNIP3L, CTSB, RPL22, DDHD2, SERF1A, VPS4A, PRG2,
IGFBP7, USP11, TUBB4A, CBX6, ZBTB18, SRI, ENSA, SPARC, OPALIN, CWC22, RTN3, GPM6B, TOMM7, CCT8, KMT5C, FAM133A, RNF13, OFD1, ENO1, SRSF5, DENND5A, LDHD, WDR47, PRICKLE4, IMPA1,
SRSF9, BEX4, TTC19, FARSB, ATP5MC3, ZNF786, HSPD1, GANAB, PPP3CB, BSG, KCTD1, BTBD6, MYO10, ATF4, RAB1A, PPT1, CAMK2N1, KCTD12, TMEM70, RPS14, ADD1, APLP1, RPS6, PI4KA, ESYT2,
SCD5, TPD52L1, EIF3L, PDE10A, SYNGR1, IGFBP4, SCRN1, FYN, NDRG3, GARS1, AP2A1, ZFR, NDUFB5, VOPP1, RANBP9, EEF1A2, XPNPEP3, PLEKHB1, NR2F1, CLPTM1, RAB7A, FKBP1C, POMP, ITM2B, VBP1,
CCT3, LZTS1, ATXN10, STARD7, GABBR1, PFN1, PEG10, HNRNPH2, HNRNPH1, RING1, PRDX2, PYM1, RAB3A, H3-5, TSC22D4, HNRNPAB, VSNL1, NSMF, BAALC, RWDD1, NUP210L, MYL12B, SEC11C, LRPAP1, RPS23,
PRAM1, SERPING1, GPX3, POGZ, RPS17, ITM2C, ZCRB1, MGST3, RPS15, TXNL4A, AHCYL1, TSC1, POLR3H, MICAL2, LHFPL6, RAB6C, RNF187, SNX10, PLCD3, CDK2AP1, PKM, AP1S3, HSP90AB1, TUBA4A, SYNJ1,
TSPYL1, PACSIN1, IDS, HSPA12B, SARAF, PALM, LAPTM4A, RGS5, ATP6V1G2, ZMIZ1, NAT16, NDUFC1, TMEM178A, SLC12A5, PAPSS1, NDRG2, RPL30, NIBAN2, CISD1, GKN1, PLLP, UQCRH, GPX4, SST, TMX4,
RPL5, GPM6A, NDRG4, APP, TACC1, NEFM, MGP, PP2D1, PAGE3, UBA1, NAPSA, TCEAL6, TLE5, ZNF365, CBX7, SV2A, FSTL1, CEBPD, DNM3, GPR88, MAP7, PRDX3, SERPINI1, UBA2, PAFAH1B1,
CRYAB, MSL1, CREG1, KIAA0513, RBBP7, ENOPH1, PGK1, UROS, DNAJC25, EIF4A3, NCOA4, SUMO2, RPLP0, RTKN, GPRC5B, RPL37, RHBDD2, YME1L1, RPAIN, VAMP2, RTN4, TMED10, FLYWCH2, MTCH1, HSPE1,
ATP6V1H, ARL6IP4, ITGA5, GRIA2, WIPI2, ATP6V1D, BASP1, PSMC1, HLA-DRB3, FYRD1, ZNF581, LAMP5, RPS5, PSMB1, MAP1LC3B2, SELENOW, PGRMC1, UBL3, EFHD1, TFPT, TMSB10, TMEM59, RBFOX1, ARPC2, MRPL57,
ASAP2, HMGN1, DYNLRB1, CD9, GCC2, PLEKHA7, MAGED1, TRIM44, FOXG1, AP2S1, APBA2, NNMT, OSBPL1A, EVL, ARPC1A, DYNC1I2, GNAQ, SLC25A3, IGFBP6, CXXC1, PITPNB, FAM3C, C1S, ANAPC11, STMN2,
IARS1, UBE2E1, NT5C3B, COX6C, CCDC47, ATP5PO, HNRNPA2B1, SGK1, TPD52, ATP6AP2, ECHS1, DNER, GHITM, ITPK1, HPRT1, ENPP2, NDUFB6, AMPD2, GIMAP7, SNW1, ARHGEF4, CYB5R3, VTI1B, CELF3, PFDN5,
RPL36AL, RPLP2, FKBP1A, KIF5B, IQCJ, GNG5, CLIP3, RASSF2, ADAR, PCDH12, CANX, MAT2A, FAM120A, PJVK, OPCML, P4HTM, DOCK4, ATP5F1E, CMPK1, GATM, CCT5, CA2, PCMT1, VDAC1, EFHD2,
CADM1, TMEFF2, TMEM14A, GET4, RPL9, CDC123, WNT3A, CLTC, ALDOC, LMO4, ZNF706, HAGH, GDI1, CELF2, RFK, EGR1, LMBRD1, PNMA2, PSMD1, SCG2, INO80B, BEX2, NAP1L1, ELAVL3, SRRM2,
BCAS1, TAC4, SFTPA2, RPL8, INPP5A, PTP4A2, CST3, SEPTIN4, SCRG1, ATP5MG, GFAP, RNF103-CHMP3, OLA1, CHPT1, DCTN2, WSB2, WDR82, VPS51, IQCC, GABRA5, TUBA1A, SRP14, MED10, NPM1, UBQLN2,
TMEM9B, SH3GL2, PLD3, FBXL5, HSD17B12, LRRC8D, RPL32, BTBD1, MAP1B, CHL1, SV2B, NME7, PCNP, DHX32, ZCCHC24, CIRBP, MFF, KCNAB2, HERPUD1, MGLL, SLC25A22, S100A5, SET, PSMD14, ITGAV,
PRDX1, NPDC1, EIF5, DSTN, RHOB, NDRG1, PLS3, NPPC, ATP6V1F, TMEM35A, RPS9, ARV1, ACTR2, RPS21, RPL18A, SRSF3, TKT, RPL35, NOTCH2NLB, IL6ST, SLBP, GSTM3, EIF3E, RGS4, PGBD5,
CD59, KCNK1, FIBP, SCN3B, PSMD8, MEF2C, RPL27A, AZGP1, PREPL, NFE2L1, SELENOF, PLPPR4, TSC22D1, RUNDC3A, HLA-DRA, TOB1, HNRNPDL, PRAF2, SLC25A5, ASTN1, FMOD, UQCRC1, NUAK1, PLP1, CRYM,
GMFB, GGACT, NDUFA1, RPL11, ESD, NDUFAB1, EPS15, FGFR3, DDOST, DNM1, SLC24A3, SLC30A9, GABARAP, CLTA, RPS18, TLCD3B, RAB40B, ACD, PMP2, AP3D1, NRGN, DAG1, SPOCK2, STXBP1, COX8A,
CSDE1, ARL6IP5, GLO1, SYBU, DDR1, NONO, BPHL, MNT, TBCB, TTC3, PJA2, BMERB1, NDUFB8, TMEM54, HMGN3, KCMF1, R3HDM2, MAP1LC3B, ANK3, DYNLL1, SARS1, CDKN1B, ACYP2, RPL28, PLAAT3,
HPCAL4, SYN1, NEK7, CX3CR1, MRFAP1L1, NDUFB9, ATP13A2, CAP1, TM2D3, ZFAND2B, DCTN3, NSF, CLDND1, AGXT, RETSAT, MAT2B, PFKL, HSPH1, CALM2, DAAM2, U2AF1, TMEM59L, SCOC, EEF1B2, UHMK1,
SRSF2, JUND, RETREG2, RPL18, RPL4, NDUFB10, PPP1R1A, LPL, ATP6V1A, BEX3, HSPA8, LAMTOR5, NEFH, APMAP, CCDC92, TSPAN13, PPP2CA, ARL5A, TRIM9, TRIM28, SPCS1, TAMALIN, CD200, NLRP1, HNRNPD,
TAGLN, FNTA, MEIS2, FUNDC1, DUSP12, NCAN, PTPRZ1, PSMB3, NME2, YWHAZ, ZFAND5, MRFAP1, TPI1, DDX24, PDCD6IP, CSTB, ANXA5, VTA1, SOBP, TF, PPP2R1A, SLC35E2B, CPSF7, ZC3H11A, TSPAN3,
RPL6, FAM111B, MYL6B, PLCB1, PLPP3, CALR, SRPK3, HSPA1A, ANP32B, NARS1, ATP6V0D1, RAB23, ZNF28, PRXL2B, TMEM63B, NSG2, EVI2A, HTATSF1, LAMP1, KIF23, GABRA2, RAP1A, COPB1, SYT4, OR10G7,
COX7A2L, LAMTOR1, CELF4, CAMKV, FOXO4, CALM1, RPS4X, GLRX5, ID2, SLC25A6, CYCS, RPS15A, SGSM2, WBP2, DDX5, ATP5MK, SLC1A3, MARCKS, RSF1, A2M, COX5A, RTN1, ATP1B2, TERF2IP, ARHGAP45,
SERINC3, G3BP2, SSR4, QDPR, RABAC1, ANXA7, ASNS, OAZ2, LASP1, EIF4B, PLA2G2A, ELOB, NAP1L2, CALY, RAD21, KLC1, CSRP1, PCP4, BZW1, SNN, GRID2, TRIR, PEG3, OAZ1, NRN1,
ABCA8, RAB31, MTPN, REEP1, MORF4L1, ATP9A, CAPZB, GRTP1, UQCR10, EHD3, FAM171A1, HNRNPK, TAGLN3, UFC1, EIF4A2, RBM39, HNRNPR, LONP1, GGCT, ARHGAP21, GCSH, LRRC47, TMEM230, CNIH2, UFM1,
KCNQ2, NAE1, PUF60, HSP90AA1, PRKAR1B, FAM53C, IRS2, HSP90B1, ENC1, TMSB4X, TRIM37, CD83, PCBP1, NCKAP1, SATB1, EIF3K, ENO2, DMTN, UBE2E3, FTO, GET1, PNMA1, NTRK2, GSN, PSD3,
LAPTM4B, SNU13, NMNAT2, COX6A1, OCIAD1, TTR, PLEKHB2, MYH10, SOD1, OAT, SYNGR3, FGF13, SPCS2, RPS27L, RAB10, SPINT2, ARPP21, HSPB1, HOPX, MAST3, CCT4, S100A13, ABLIM1, RAB6A, HDAC7,
WDR83OS, ATP5PF, RPS25, RPS27A, NDUFS2, HDDC2, NDFIP1, TOMM40, GRINA, SRSF11, MRPL41, PMPCB, PXMP2, ACTA2, SKP1, UBC, ARGLU1, PPP2CB, FSCB, ARFIP2, PCDHGC4, MXI1, PIP4K2A, TMEM214, HSPA1B,
PDHB, ATP8A1, RACK1, SH3BGRL, EEF2, SNRNP48, OLFM1, ARHGEF9, GOLPH3, GNPTG, DNAJC6, LANCL1, YBX1, GSTA4, ATP5F1B, GOLGA7, TXNIP, HAX1, B4GAT1, HDAC1, EIF3CL, CPE, ACTR10, NDUFV2, RABGAP1,
RAB6B
